Organism: Schizosaccharomyces pombe
Source: Gene Ontology annotations
Aspect: biological process
Evidence codes: IBA biological aspect of ancestor; IEA electronic annotation

Genes annotated directly (1):
- mni1 (protein mni1): involved in, IEA; IBA

GO term: exon-exon junction complex disassembly
The disaggregation of an exon-exon junction complex into its constituent components.
Identifier: GO:1903259
Synonyms: EJC disassembly
Parent terms: is a protein-containing complex disassembly
